Disease: Joubert syndrome 6
Species: Mus musculus
Database: Rat Genome Database disease ontology annotations
Description: A Joubert syndrome that has material basis in homozygous or compound heterozygous mutation in the TMEM67 gene on chromosome 8q22.
Identifier: DOID:0111001
Synonyms: JBTS6
Parent terms: is a Joubert syndrome; is a ocular motility disease; is a kidney disease
Evidence codes: IAGP association of genotype and phenotype; ISO sequence orthology

Genes annotated directly (2):
- Tmem67 (transmembrane protein 67): IAGP from MouseDO; ISO from CTD; ISO from OMIM; 2 more
- Mcm8 (minichromosome maintenance 8 homologous recombination repair factor): ISO from ClinVar PMID:25741868
